Organism: Xenopus laevis
Source: Alliance of Genome Resources disease annotations
Evidence codes: IEA electronic annotation

Associated genes (1):
- rps24.L (ribosomal protein S24 L homeolog): implicated via orthology, IEA based on RPS24 (Hsa)

Disease: Diamond-Blackfan anemia 3
A Diamond-Blackfan anemia that has material basis in heterozygous mutation in the RPS24 gene on chromosome 10q22.3.
Identifier: DOID:0111887
Synonyms: DBA3; RPS24-RELATED CONDITION; RPS24-related Diamond-Blackfan anemia
Parent terms: is a autosomal dominant disease; is a Diamond-Blackfan anemia
